Organism: Rattus norvegicus
Source: Gene Ontology annotations
Aspect: biological process
Evidence codes: IEA electronic annotation; ISO sequence orthology

Genes annotated directly (4):
- Nphp3 (nephrocystin 3): involved in, IEA; ISO
- Dact1 (dishevelled-binding antagonist of beta-catenin 1): acts upstream of or within, ISO | involved in, ISO
- Mks1 (MKS transition zone complex subunit 1): acts upstream of or within, ISO
- Znrf3 (zinc and ring finger 3): involved in, IEA; ISO

Further genes annotated to more specific terms (7):
Abl1, Abl2, Ankrd6, Dab2, Gpc3, Mllt3, Plekha4

GO term: regulation of Wnt signaling pathway, planar cell polarity pathway
Any process that modulates the frequency, rate or extent of Wnt signaling pathway, planar cell polarity pathway.
Identifier: GO:2000095
Synonyms: regulation of PCP pathway; regulation of Wnt receptor signaling pathway, planar cell polarity pathway; regulation of Wnt receptor signalling pathway, planar cell polarity pathway; regulation of Wnt-activated signaling pathway, planar cell polarity pathway
Parent terms: is a regulation of non-canonical Wnt signaling pathway
Regulates: regulates Wnt signaling pathway, planar cell polarity pathway
Child terms with annotated genes: positive regulation of Wnt signaling pathway, planar cell polarity pathway (7)
